Organism: Homo sapiens
Source: CellMarker 2.0
Tissue: Undefined
Condition: normal

Marker genes (6):
- AFP (alpha fetoprotein): experiment (PMID 25077652)
- ALB (albumin): experiment (PMID 25077652)
- Albumin: experiment (PMID 16187169, 16822884)
- Cytokeratin-18: experiment (PMID 16822884)
- Cytokeratin-8: experiment (PMID 16187169)
- HNF4A (hepatocyte nuclear factor 4 alpha): experiment (PMID 25077652)

Cell type: Hepatocyte, Undefined
Cell Ontology: CL:0000182
Papers: Side population cells derived from adult human liver generate hepatocyte-like cells in vitro. Digestive diseases and sciences 2005 (PMID 16187169) | In vitro differentiation of human placenta-derived multipotent cells into hepatocyte-like cells. Stem cells (Dayton, Ohio) 2006 (PMID 16822884) | Let-7f microRNA negatively regulates hepatic differentiation of human adipose tissue-derived stem cells. Journal of physiology and biochemistry 2014 (PMID 25077652)
